Phenotype: muscle cell of abdominal 7 ventral oblique muscle 1
Species: Drosophila melanogaster
Database: FlyBase phenotype annotations (phenotypic class, or the anatomical structure affected)
Description: Any muscle cell (FBbt:00005074) that is part of some abdominal 7 ventral oblique muscle 1 (FBbt:00058730).
Identifier: FBbt:00000927
Synonyms: A7 VO1 cell
Parent terms: is a muscle cell of A1-7 ventral oblique muscle 1; is a abdominal 7 ventral oblique muscle cell; part of abdominal 7 ventral oblique muscle 1

Genes whose perturbation gives this phenotype (2):
- insc (inscuteable): insc<3> PMID:7615665
- rho (rhomboid): rho<5> PMID:8426233
